GO term: protein tyrosine kinase binding
Species: Homo sapiens
Database: Gene Ontology annotations
Description: Binding to protein tyrosine kinase.
Identifier: GO:1990782
Synonyms: tyrosine kinase binding
Parent terms: is a protein kinase binding
Child terms with annotated genes: receptor tyrosine kinase binding (82)
Aspect: molecular function
Evidence codes: IBA biological aspect of ancestor; IEA electronic annotation; IPI physical interaction; ISS sequence or structural similarity

Genes annotated directly (33):
- GPRC5B (G protein-coupled receptor class C group 5 member B): enables, IPI with FYN PMID:23169819
- BMPR2 (bone morphogenetic protein receptor type 2): enables, IPI with SRC (occurs in endothelial cell of umbilical vein) PMID:26598555
- GP6 (glycoprotein VI platelet): enables, IPI with SYK (occurs in platelet; part of collagen-activated signaling pathway) PMID:31145836
- CEACAM1 (CEA cell adhesion molecule 1): enables, IPI with LCK PMID:18424730; IBA
- TREM2 (triggering receptor expressed on myeloid cells 2): enables, IEA; ISS (occurs in microglial cell) PMID:29518356
- BLNK (B cell linker): enables, IPI with UniProtKB:F1N9Y5 PMID:9697839
- CRK (CRK proto-oncogene, adaptor protein): enables, IPI with ABL1 PMID:12384576; IEA
- GPX1 (glutathione peroxidase 1): enables, IPI with ABL1 PMID:12893824; IPI with ABL2 PMID:12893824
- GHR (growth hormone receptor): enables, ISS (has input JAK2; part of growth hormone receptor signaling pathway); IEA
- CD4 (CD4 molecule): enables, IPI with UniProtKB:P06240 PMID:3262426; IEA
- PTPN11 (protein tyrosine phosphatase non-receptor type 11): enables, IPI with KDR (occurs in endothelial cell of umbilical vein) PMID:15985432; IPI with TEK (occurs in endothelial cell of umbilical vein) PMID:15985432
- ACVR1 (activin A receptor type 1): enables, IPI with SRC PMID:26598555
- EPHA4 (EPH receptor A4): enables, IPI with LYN PMID:24217950
- ITGB1 (integrin subunit beta 1): enables, IPI with PTK2 (occurs in fibroblast of lung) PMID:26763945
- TJP2 (tight junction protein 2): enables, IPI with JAK1 (occurs in blood vessel smooth muscle) PMID:21679692
- CASS4 (Cas scaffold protein family member 4): enables, IPI with PTK2 PMID:18256281
- HSP90AA1 (heat shock protein 90 alpha family class A member 1): enables, IPI with JAK2 PMID:20353823
- TRIM6 (tripartite motif containing 6): enables, IPI with JAK1 PMID:24882218
- BANK1 (B cell scaffold protein with ankyrin repeats 1): enables, IPI with LYN PMID:11782428; IPI with FYN PMID:23555801; IPI with LYN PMID:23555801; IBA
- NEDD9 (neural precursor cell expressed, developmentally down-regulated 9): enables, IPI with PTK2 PMID:18256281
- DUSP3 (dual specificity phosphatase 3): enables, IPI with PTK2 PMID:28759036
- KHDRBS1 (KH RNA binding domain containing, signal transduction associated 1): enables, IPI with LCK PMID:9045636; IEA
- DUSP22 (dual specificity phosphatase 22): enables, IPI with LCK (occurs in T cell) PMID:24714587; IEA
- SH2B3 (SH2B adaptor protein 3): enables, ISS; IEA
- GRM5 (glutamate metabotropic receptor 5): enables, ISS; IEA
- CLASP2 (cytoplasmic linker associated protein 2): enables, IPI with ABL1 PMID:24520051
- PRR7 (proline rich 7, synaptic): enables, IPI with SRC (occurs in T cell) PMID:21460222
- CD247 (CD247 molecule): enables, IPI with LCK PMID:8681956
- PLCG2 (phospholipase C gamma 2): enables, IPI with SYK (occurs in mature microglial cell; part of cellular response to lipid) PMID:32514138
- NOX4 (NADPH oxidase 4): enables, IEA; ISS (occurs in cardiac muscle cell; occurs in perinuclear region of cytoplasm; occurs in cardiac muscle cell; occurs in mitochondrion; occurs in cardiac muscle cell) PMID:27525436
- PHYHIP (phytanoyl-CoA 2-hydroxylase interacting protein): enables, IPI with DYRK1A PMID:15694837
- CDH5 (cadherin 5): enables, IPI with KDR PMID:11950700
- SIRPA (signal regulatory protein alpha): enables, ISS (occurs in macrophage)

Genes annotated directly: enables, IEA (7):
CSK, CDH1, DSCAM, RAB8A, GIT1, CBL, GJA1

Genes annotated directly: enables, IBA (4):
- CEACAM7 (CEA cell adhesion molecule 7)
- CEACAM3 (CEA cell adhesion molecule 3)
- CEACAM20 (CEA cell adhesion molecule 20)
- CEACAM4 (CEA cell adhesion molecule 4)

Further genes annotated to more specific terms (76):
NCK2, STAP1, CBLC, MYOC, LRP4, PITPNM2, FRS2, RACK1, IRS2, TRAT1, ANGPT4, PSPN, SH2B1, ITGAX, DOK2, SOCS5, ARTN, MAP3K7, TRADD, FIZ1, ANGPT2, GAB2, FRS3, GAS6, DAZAP2,
FLT3LG, CPNE3, ACP4, HYAL2, FNTA, IRS1, TP53, SHC1, GAB4, ARHGEF16, NCK1, NRG1, PTPN14, YWHAG, NRG3, CADM4, GRAPL, SHC4, DOCK4, GDNF, ALKAL1, PIK3R2, PCNA, MST1, ALKAL2,
SQSTM1, GRB14, PIK3R1, GFRAL, CBLB, ZPR1, ANGPT1, MST1L, DGKQ, PITPNM1, SH2B2, PTPN1, CRKL, EIF3A, SHC3, PITPNM3, NRTN, IRS4, ELMO2, CD2, SHC2, TOB1, RNF41, GRB2, PTPN2,
ERBB2
